Organism: Homo sapiens
Source: DSigDB
Evidence: PubChem bioassay activity

Targets (4):
- NR3C1 (nuclear receptor subfamily 3 group C member 1): Potency 48.9782 uM
- TNF (tumor necrosis factor): Potency 42.1632 uM
- NFE2L2 (NFE2 like bZIP transcription factor 2): Ratio Potency (uM) 61.1306 uM
- NR1H4 (nuclear receptor subfamily 1 group H member 4): Ratio Potency (uM) 54.9544 uM

Compound: amphotericin b
